Gene list: 17952126-SuppTable1
Species: Homo sapiens
Database: Harmonizome dataset GeneSigDB Published Gene Signatures
Study: PMID:17952126
Link: http://genesigdb.org/genesigdb/signaturedetail.jsp?signatureId=17952126-SuppTable1
Set type: PubMedID
Association: gene-PubMedID associations by PubMedID of publication reporting gene signature
Measurement: association by data aggregation

Genes (813):
IRF1 RNF103 IRF9 CAMTA2 NEU1 TCF7L1 MXI1 NCOA1 ADAMTS5 RB1CC1 CSNK2A1 HMBOX1 CDKL3 MAP3K14 MORC3 STK17B RPS6KC1 RABEP1 GNAI1 TNFRSF11B RAD54B AHI1 ZNF442 DOK4 SYF2
MTMR3 SMURF1 ATG14 LIN37 KDM3A XBP1 PLAGL2 PSEN1 TBC1D3P2 SLC3A2 NSMAF FEM1B ATF4 RTN2 NFE2L2 NUDT4 INPP5E LUC7L FBXL12 TCEAL9 INHBA PLEKHM1 OSGIN1 EFNA4 TCF7L2
ATXN3 SLC7A11 TRIM25 PER2 RAB29 UAP1L1 ZNF282 KDM6A HINFP CDK19 ZNF426 STAG2 HSPA6 SMAD4 UBR2 ENTREP1 MSX1 PPARG KDM4B BAZ2A EGLN2 SIRT1 CCNL1 WDR47 SLC17A5
FA2H PNRC1 SRSF11 YPEL5 SERPINH1 NR1D2 ZNF354A SPTLC2 CPAP TRIB3 IL15 ARPIN-AP3S2 TANK PRRC1 NUP58 CLK4 GJC1 ZNF212 ATP6V0A2 ATF3 IBTK MXD4 PTBP3 PTX3 RAB7A
CLDN14 PALLD NCOA6 RGS2 ATP6V1B2 SLC31A2 ZNF83 LYPD3 EEIG1 SOS1 TTBK2 RSL1D1 PER3 ITSN2 BPGM MKNK2 SP2 ZCCHC14 RBM39 SOS2 CHIC2 KIZ ILRUN CEBPG VCPKMT
UBXN7 HSP90AB1 SOCS1 ARMCX2 SERINC1 LRIG2 DDAH2 WIPI1 ZNF394 TRIM36 RNMT CLCF1 AP1AR RND3 FXR1 ATF7IP SFSWAP LMBR1L BTN3A3 NAV2 DNAJA1 BRAP SKIL SEC24A HSPA13
EIF1 LSS RSAD2 ZC2HC1A TNFSF9 CDKN1A EIF2AK3 PRDM4 TTC17 ARPP19 SPSB1 HECA EP300 GMEB2 DUSP10 WDR48 MYO9A ZC3H12A FAM169A SORBS1 AARS1 PTGS1 ZFX CXCL8 GAREM1
IFI16 BAHD1 RASSF1 RLF PDE10A DHX34 RCBTB1 CDC42 RNF6 THBD KIN PSG1 RBM48 TSPYL2 PRRC2B STAM TLR2 MED13L TOB2 NFYA DNPEP FOXJ3 GADD45A KLF11 TUBB2A
LARP6 UGDH PKD1P1 MAP3K9 SLF2 TCF20 MBP UFM1 DCP1A INSR HSPBAP1 RNF44 NUP50 SLC25A38 TSC22D2 UPF3B RGS17 CHAC1 PPP2R5B TIPARP ITGA2 FEM1C PER1 LRIF1 AADAC
HSPE1 DNAJB14 IP6K2 MTPAP NFAT5 TRIM13 STX5 ABHD5 SIM2 TRIM23 ING1 FGD6 PFKFB3 UPP1 CYTH2 HSP90AA1 BET1 ARHGEF7 H2BC12 PIAS4 STX3 SREK1 PRKCD STC2 MAFF
ABHD3 ORC6 TFPI2 EZH1 TP53BP2 DNAJB9 KHDRBS1 RHOB SERP1 RYBP TFDP2 ZNF202 ZFP36 MEF2D PRRG4 MAPK7 GOLGB1 RELN MAFG RAB11FIP1 RIT1 NIPBL SMC5 SRC ARFGEF2
CSTF3 ZC3H7A RALGDS EREG ABI1 ZNF165 CEBPB MTHFD2 PTBP2 DUSP5 RRAGD SMOX CSNK1G1 CTNS ACVR1 GPR137B NCOA3 CCDC93 SIK1 ZC3HAV1 SENP6 PMP22 ZBTB43 BRD1 IRS2
CLK1 GFPT1 CDK8 BAG3 MAP4K3 SFPQ VPS37B SNX16 PNISR PHLDA1 CDK17 DYRK3 COPS2 PPP2R2A CCNJ YRDC LAMTOR3 MAU2 TXNRD1 GDF15 TAF9 CCNG2 GNPDA1 GON4L ZNF254
SYNGR3 ETS2 GNAI3 ZBTB40 CEBPD CLCN6 GSE1 UBE2B AMPD3 RIPK2 RESF1 JMJD1C JMJD6 STK3 OSBPL2 RHOF BRWD1 ARHGEF2 GCLC ZKSCAN5 RELB ITCH PKD1 WIPF2 ADNP2
CDYL RWDD2A NR1D1 RIPOR1 DDI2 RETREG2 RABGEF1 SLCO4A1 GGPS1 CLU NOTCH1 DCUN1D2 PLA2G4A RGL1 UBAP1 NRAS BRF2 AKAP17A UPF2 BHLHE40 PSG9 ARMCX3 TICAM1 WBP4 BMP2
MEF2A DAAM1 AKR1C3 GTF2IRD1 H2AC19 FAM53C KHNYN THUMPD2 EIF5 KPNA5 CIRSR RRAGC PLXNA3 SLC2A3 SHTN1 HERPUD1 RAB40B GPBP1L1 DNAJB2 GEM PTGS2 ABCA1 SBNO1 CSGALNACT2 DLGAP4
SLC30A1 RBM25 SETD5 HSF2 BSDC1 RRAS2 PLEKHB2 RMND5A GMEB1 GPRC5A TRIM16L AHR BAZ2B SNX6 SNN PTP4A1 PLEKHO2 ZNF322P1 ZNF24 ARFGAP3 N4BP2L1 RAB6A DSE NXF1 FRS2
CELF1 SNIP1 TOPORS MARK3 PPIF IGFBP1 CCN3 CLIP2 R3HCC1L STXBP3 KDM4A RNF19B CGRRF1 OASL MTUS1 EIF5A2 ADAM17 PIM1 C3orf52 KLF3 NDRG1 ZNF557 CUX1 SPRY2 GOLGA5
SLC25A36 BTN2A2 TBC1D17 AHSA1 ATP2B4 AKAP8L RSRC2 KLF12 ARHGAP12 KITLG GPR107 FGF2 TXNL4B FAM13A HUS1 PCNX1 CNOT4 EIF3A FOS AHNAK2 UBE2D1 PRKD2 NRBF2 IL13RA2 CDKN2AIP
TGDS HSPA4 IKZF5 KLF4 RGPD8 PELO CSNK2A2 F11R HS1BP3 FNTA PJA2 AREG ZNF277 ELK4 RCAN3 HERC4 PALM2AKAP2 SIK3 PGM3 LRRC8E BTN2A1 PUM1 ARIH1 ZMYM5 RAB9A
FOSL2 NAB2 SETD2 CCNA1 HAUS6 FKBP4 WRN TMCC1 PHF1 OPTN SLC6A6 TMEM39A BRD2 H2BC7 NR2C2 GPATCH3 KLF5 KIF3C TBC1D15 ELF1 OSER1 NPC1 PSG7 SLC4A7 ABL2
AKAP9 GOLPH3L MUM1 CBLB PLK3 AKR1C2 SLC38A7 FBXO38 CCDC68 HIPK3 ANKRD10 RAB5A SQSTM1 POU2F1 MKLN1 PKNOX1 RHOQ UGCG RRAD IRF7 WDFY3 GCLM TOB1 ZHX2 WAC
GCC1 TRIM33 TLE1 IL6 SLC38A2 BTN3A1 ARL8B ZSCAN5A SLK DNMT3B SECISBP2L DDIT4 MLF1 FTH1 WDR19 HMOX1 NFIL3 MBNL2 HDAC5 HBP1 MED17 TJP1 MARCHF7 ATP6V1C1 PI4K2A
MMP1 KLF6 DNAJB6 CBFA2T2 PIK3CA TRMO AXIN1 CHKA HSPD1 UBE2H UBL3 IL1A GARRE1 LOX GK ARHGEF3 MAP1LC3B PSPH CHORDC1 IER3 FNBP4 LYST WSB1 SCG5 DMTF1
RALGAPB FZD7 MFHAS1 ADCY7 SWAP70 RP2 PGF CEP112 SPSB3 VEGFA GMFB COQ10B KDM6B CCDC28A TANC2 TSC22D1 CREBBP ABCC5 CNNM4 NAMPTP1 EIF4EBP3 TTC33 POR ARID4B ELL
HSPA4L HEY1 ACBD3 HPGD USPL1 CSF2 CUL7 KLF10 CCNT2 HRH1 FGFR1 MKRN1 SPAG9 H2AC6 ANXA10 ARID3B FOXO3 PMAIP1 ZSCAN31 STK10 BRD4 HSPH1 SAT1 TFPI VAT1
SYNC SENP5 PTHLH RABGAP1 OGA GRB10 ZNF140 DNAJB4 DENND4C VPS4B PLPP1 APPBP2 DUSP1 GABARAPL1 SEC24D ZEB2 GTF2H1 NUMB PSG4 BTG1 AGO3 ATP2B1 MT1X RAB8B RHBDF1
PSG6 RABGGTB ZNF274 WAPL KLF9 SGPL1 IP6K1 AP5Z1 SIRT7 SLC39A14 IGF1R PPL CXCL3 PDE4DIP NDEL1 ATF2 IL18 CHTOP DCTN4 ACVR1B TRIB1 MARCHF6 ULK1 CITED2 IL6R
HIVEP2 MAP1S ARHGAP45 TXNIP CTH DNAJB1 TRAF6 GPRC5B CPT1A CUL3 MID2 ASS1 PDZD2 CCSER2 IL24 WASHC2C NCF2 CDR2L PLA2G15 RASAL2 GPR161 ANKRD12 LHFPL2 SEC24B CD55
LDAF1 MRTFA TMF1 BACH1 KCNK1 CDR2 ST3GAL6 LARP4 PAFAH1B1 N4BP2L2 ZNF16 NRG1 SNAP23 ZMIZ1 CBLL1 LGALS3 TVP23B ARMCX6 PPP1R15A GABPA PLEKHF1 GNA13 SOD2 P4HA2 CXCL2
PLCD1 GTF2B RIOK3 CNIH3 PAX8 PHF3 SLC33A1 AZI2 HIVEP1 F2RL1 FTLP3 RPS6KA5 KDM5B DDIT3 RSF1 N4BP1 KLHL24 ZNF473 MMP13 STX1A H2BC5 SERPINB2 HIC2 TMED5 CDKN1C
MTF1 DYNC1LI1 RCAN1 ZNF395 PLIN2 IQCB1 XIAP MAP3K2 DHRS3 PRDM10 GTPBP2 PDCD4 AFF4 TJAP1 DST LCOR ACVR2A HOXD1 USP36 MAP4K5 GSK3B KDM2A ABTB2 SLC12A7 NFKBIA
MRPL18 OSBP RAB22A JUND GPATCH8 IL11 TSC1 ZNF143 MEGF9 MMP10 SLC1A4 FICD RNF38
